Megaduodenum and/or megacystis
Homo sapiens, Enrichr library Rare Diseases AutoRIF ARCHS4 Predictions

Set type: genes associated with a disease
Resource: https://amp.pharm.mssm.edu/geneshot/

Genes (200):
ABL1, ACTG2, ACTN1, ACTN4, ADAM33, ADCY6, ADGRA2, ANKRD52, AP3D1, ARHGAP35, ARHGEF17, ARHGEF25, ATN1, ATP2A2, ATP2B4, BCAR1, BOK, BTBD2, C1R, CACNA1C, CALD1, CARM1, CAVIN1, CD151, CD248,
CD81, CDC42BPB, CDC42EP1, CEP170B, CHPF, CICP14, CLIC4, CLUH, CNN1, CNOT12, COL16A1, COL18A1, COL4A2, COL5A1, COL6A1, COL6A2, CREB3L1, CRTAP, CSRP1, CTIF, CYB5R3, DAB2IP, DAPK3, DENND2B, DVL3,
EFEMP2, EHD2, EIF4G1, EMILIN1, EPAS1, EPB41L2, EPHB4, EPN1, ERF, EVC, FBXL19, FERMT2, FKBP10, FLNA, FSTL1, GALNT2, GANAB, GAS6, GNA11, GPC1, GTF3C1, HDLBP, HMCN2, IGFBP7, INF2,
INPPL1, INTS1, IRAG1, JCAD, KANK2, KIF1C, KIRREL1, LAMB1, LAMB2, LAMC1, LIMS2, LMOD1, LPP, LRP1, LRP5, LTBP3, LTBP4, LZTS2, MAP3K6, MAP4, MARVELD1, MAST2, MEGF8, MFGE8, MICAL3,
MINK1, MPRIP, MRC2, MRGPRF, MTCL2, MXRA8, MYH11, MYH9, MYL9, MYLK, MYO1C, NACC1, NAV2, NCOR2, NDST1, NEURL1B, NEURL4, NFE2L1, NFIC, NID1, NUCB1, NUMA1, PALLD, PARVA, PDGFRB,
PDLIM7, PGM5, PHLDB1, PHRF1, PIEZO1, PIP5K1C, PKD1, PKD1P1, PKD1P6, PLXNA1, PLXNB2, PODN, PPP1R12B, PPP1R12C, PRR12, PRRC2A, PRRC2B, PTK7, PTPN23, PXDN, RAB11FIP5, RAI1, RBPMS, RHBDF1, RP11-958N24.1,
RRBP1, SBF1, SCAF1, SCARA3, SCARF2, SCRIB, SEC61A1, SELENON, SERPINH1, SH3PXD2A, SHC1, SIN3B, SKI, SLC12A4, SLC4A2, SMG5, SMTN, SNRNP70, SNX33, SORBS1, SORBS3, SPTBN1, SRCAP, SRRM2, STRN4,
SYDE1, SYMPK, SYNM, TAGLN, TAOK2, TEAD1, TEAD3, TGFB1I1, THSD4, TIMP2, TMEM184B, TNRC18, TNS1, TNS2, TOM1L2, TPM2, TRIM28, TRIOBP, TSPAN9, UPF1, VASN, VCL, ZBTB47, ZC3H7B, ZCCHC24
